Organism: Homo sapiens
Source: Harmonizome
curated annotations of genes with biological processes

## calcium ion export
The directed movement of calcium ion out of a cell or organelle. (Gene Ontology, GO_1901660)
Genes: ATP2B4, MCOLN1, SLC8A1

## regulation of progesterone biosynthetic process
Genes: ADM, DGKQ, EGR1

## glycerol ether catabolic process
Genes: PLA2G10, PLA2G7

## silver ion transmembrane transport
Genes: SLC31A1

## pentose transmembrane transport
Genes: SLC5A1, SLC5A3

## leading strand elongation
The synthesis of DNA from a template strand in the 5' to 3' direction; leading strand elongation is continuous as it proceeds in the same direction as the replication fork. (Gene Ontology, GO_0006272)
Genes: PCNA, POLA1, POLE, POLE3

## positive regulation of ferrous iron binding
Genes: B2M, HFE

## Wnt signaling pathway, calcium modulating pathway
The series of molecular signals initiated by binding of a Wnt protein to a receptor on the surface of the target cell where activated receptors leads to an increase in intracellular calcium and activation of protein kinase C (PKC). (Gene Ontology, GO_0007223)
Genes: FZD4, NLK, WNT11, WNT5A

## fatty alcohol metabolic process
The chemical reactions and pathways involving fatty alcohol. (Gene Ontology, GO_1903173)
Genes: ALDH3A2, PECR

## regulation of CD86 production
Genes: IL33

## formin-nucleated actin cable assembly
The aggregation, arrangement and bonding together of a set of components to form a formin-nucleated actin cable. A formin-nucleated actin cable is an actin filament bundle that consists of short filaments organized into bundles of uniform polarity, and is nucleated by formins. (Gene Ontology, GO_0070649)
Genes: FMN2, SPIRE1, SPIRE2

## FAD transmembrane transport
The process in which flavin-adenine dinucleotide (FAD) is transported from one side of a membrane to the other by means of some agent such as a transporter or pore. FAD forms the coenzyme of the prosthetic group of various flavoprotein oxidoreductase enzymes, in which it functions as an electron acceptor by being reversibly converted to its reduced form. (Gene Ontology, GO_0035350)
Genes: SLC25A32

## negative regulation of telomeric loop disassembly
Genes: TERF1, TERF2

## cellular response to mercury ion
Any process that results in a change in state or activity of a cell (in terms of movement, secretion, enzyme production, gene expression, etc.) as a result of a mercury ion stimulus. (Gene Ontology, GO_0071288)
Genes: AQP2, MINDY4

## myeloid dendritic cell chemotaxis
The movement of a myeloid dendritic cell in response to an external stimulus. (Gene Ontology, GO_0002408)
Genes: CCL19, CCR7

## regulation of serotonin biosynthetic process
Genes: ALDH2

## Mo-molybdopterin cofactor biosynthetic process
The chemical reactions and pathways resulting in the formation of the Mo-molybdopterin cofactor, essential for the catalytic activity of some enzymes. The cofactor consists of a mononuclear molybdenum (Mo) ion coordinated by one or two molybdopterin ligands. (Gene Ontology, GO_0006777)
Genes: GPHN, MOCS1, MOCS2, MOCS3

## adult walking behavior
The behavior of an adult relating to the progression of that organism along the ground by the process of lifting and setting down each leg. (Gene Ontology, GO_0007628)
Genes: DRD1, DRD2, SPTBN4

## xylitol catabolic process
Genes: SORD

## pyruvate transport
The directed movement of pyruvate into, out of or within a cell, or between cells, by means of some agent such as a transporter or pore. (Gene Ontology, GO_0006848)
Genes: SLC16A3, SLC16A7, SLC5A8

## regulation of short-term synaptic potentiation
Genes: PRRT2

## endoplasmic reticulum-plasma membrane tethering
Genes: GRAMD2A, VAPA, VAPB

## protein kinase C deactivation
Any process resulting in the inhibition or termination of the activity of protein kinase C. (Gene Ontology, GO_0042313)
Genes: ULK4

## protein localization to adherens junction
Any process in which a protein is transported to, and/or maintained at the adherens junction. (Gene Ontology, GO_0071896)
Genes: MPP7, POTEF, SCRIB, TJP1

## trans-synaptic signaling by trans-synaptic complex
Genes: IL1RAPL1, PTPRD, TENM2

## plasma membrane raft organization
A process that is carried out at the cellular level which results in the assembly, arrangement of constituent parts, or disassembly of plasma membrane rafts. (Gene Ontology, GO_0044857)
Genes: ABCA7, CLN3, COLEC12, EMP2, FA2H, FLOT1

## selenocysteine biosynthetic process
The chemical reactions and pathways resulting in the formation of selenocysteine, an essential component of glutathione peroxidase and some other proteins. (Gene Ontology, GO_0016260)
Genes: SEPHS1, SEPHS2

## hydrogen peroxide-mediated programmed cell death
Genes: PDCD10, STK25

## negative regulation of hemoglobin biosynthetic process
Any process that stops, prevents, or reduces the frequency, rate or extent of the chemical reactions and pathways resulting in the formation of hemoglobin, an oxygen carrying, conjugated protein containing four heme groups and globin. (Gene Ontology, GO_0046986)
Genes: EIF2AK1

## protein localization to nuclear body
Genes: DKC1, WRAP53


Collection: GO Biological Process Annotations 2025
